Disease: Diamond-Blackfan anemia 14 with mandibulofacial dysostosis
Species: Xenopus tropicalis
Database: Alliance of Genome Resources disease annotations
Description: A Diamond-Blackfan anemia characterized by Diamond-Blackfan anemia, bilateral microtia, and cleft palate that has material basis in hemizygous mutation in the TSR2 gene on chromosome Xp11.22.
Identifier: DOID:0111897
Synonyms: DBA14; TSR2-RELATED CONDITION
Parent terms: is a X-linked recessive disease; is a Diamond-Blackfan anemia; is a Mandibulofacial Dysostosis
Evidence codes: IEA electronic annotation

Associated genes (1):
- tsr2 (TSR2, 20S rRNA accumulation, homolog): implicated via orthology, IEA based on TSR2 (Hsa)
